Organism: Homo sapiens
Source: Enrichr library huMAP
Set type: proteins that physically interact with the named protein or belong to its complex
Resource: http://proteincomplexes.org/

Genes (39):
- ABLIM1 (actin binding LIM protein 1)
- ACTA1 (actin alpha 1, skeletal muscle)
- ACTR3 (actin related protein 3)
- AFAP1 (actin filament associated protein 1)
- ARHGAP11A (Rho GTPase activating protein 11A)
- CAPZA1 (capping actin protein of muscle Z-line subunit alpha 1)
- CAPZA2 (capping actin protein of muscle Z-line subunit alpha 2)
- CEP162 (centrosomal protein 162)
- COBL (cordon-bleu WH2 repeat protein)
- CTTN (cortactin)
- DAPK3 (death associated protein kinase 3)
- DBN1 (drebrin 1)
- DENND2B (DENN domain containing 2B)
- FLII (FLII actin remodeling protein)
- GSN (gelsolin)
- LIMA1 (LIM domain and actin binding 1)
- LIMCH1 (LIM and calponin homology domains 1)
- LRRFIP2 (LRR binding FLII interacting protein 2)
- LUZP1 (leucine zipper protein 1)
- MISP (mitotic spindle positioning)
- MYH9 (myosin heavy chain 9)
- MYO18A (myosin XVIIIA)
- MYO1C (myosin IC)
- MYO1E (myosin IE)
- MYO5A (myosin VA)
- MYO6 (myosin VI)
- NEXN (nexilin F-actin binding protein)
- PALM2AKAP2 (PALM2 and AKAP2 fusion)
- PPP1R12A (protein phosphatase 1 regulatory subunit 12A)
- PPP1R18 (protein phosphatase 1 regulatory subunit 18)
- SIPA1L3 (signal induced proliferation associated 1 like 3)
- SORBS2 (sorbin and SH3 domain containing 2)
- SPECC1 (sperm antigen with calponin homology and coiled-coil domains 1)
- SPECC1L (sperm antigen with calponin homology and coiled-coil domains 1 like)
- SPTBN1 (spectrin beta, non-erythrocytic 1)
- SVIL (supervillin)
- TMOD3 (tropomodulin 3)
- TPM4 (tropomyosin 4)
- TPRN (taperin)

Set: ACTB
